Organism: Homo sapiens
Source: Enrichr library BioPlex 2017
Set type: proteins that physically interact with the named protein or belong to its complex
Resource: http://bioplex.hms.harvard.edu/

Genes (11):
- RNF25 (ring finger protein 25)
- RIOK1 (RIO kinase 1)
- IMPA2 (inositol monophosphatase 2)
- COPRS (coordinator of PRMT5 and differentiation stimulator)
- ECM1 (extracellular matrix protein 1)
- MKRN1 (makorin ring finger protein 1)
- CTSV (cathepsin V)
- CAPNS2 (calpain small subunit 2)
- SDR9C7 (short chain dehydrogenase/reductase family 9C member 7)
- PRMT5 (protein arginine methyltransferase 5)
- SERPINA12 (serpin family A member 12)

Set: RBFOX1
